GO term: positive regulation of cardiac muscle cell apoptotic process
Species: Sus scrofa
Database: Gene Ontology annotations
Description: Any process that increases the rate or extent of cardiac cell apoptotic process, a form of programmed cell death induced by external or internal signals that trigger the activity of proteolytic caspases whose actions dismantle a cardiac muscle cell and result in its death.
Identifier: GO:0010666
Parent terms: is a positive regulation of striated muscle cell apoptotic process; is a regulation of cardiac muscle cell apoptotic process
Regulates: positively regulates cardiac muscle cell apoptotic process
Aspect: biological process
Evidence codes: IEA electronic annotation; ISS sequence or structural similarity

Genes annotated directly (2):
- ADRB2 (adrenoceptor beta 2): involved in, IEA; ISS
- ADRB1 (adrenoceptor beta 1): involved in, IEA; ISS
